# BHY

Organism: Homo sapiens
Source: Harmonizome dataset CCLE Cell Line Gene Mutation Profiles
Set type: cell line
Association: gene-cell line associations by mutation of gene in cell line
Measurement: gene mutation by hybrid capture sequencing

Oral squamous cell carcinoma cell line. (BRENDA Tissue and Enzyme Source Ontology, BTO_0004588)

Genes (99):
KLK7, PRKDC, CD40, KAT6B, MAP3K14, HNF1A, ROBO2, EDN1, ITPR2, ILK, YAP1, TLE1, FGFR3, WEE2, ITGB8, RASGRF1, STAT5A, EPHB6, GRIA3, ITPR1, MAPK14, WEE1, NPR1, HIF1A, FASN,
CHEK2, VRK3, ARHGAP29, TRPS1, BLM, CEP43, USP6, DST, MAML3, LATS2, CSF1R, MAK, SMURF2, VEGFC, AXIN2, HDAC6, CLTCL1, DYRK1A, ACVR1B, ROS1, EXT1, MKNK1, STK31, NEK3, RRM2,
GUCY2C, FLNA, KALRN, MCM4, ADGRG4, TWF1, CSMD3, IL17RD, PIK3C2A, FN1, NPRL2, NCAM1, PDE4DIP, NTRK2, OBSCN, SLK, ATIC, EGF, RPS6KA2, AURKC, MYLK, EPHA5, EPHA6, CACNB2, TTN,
PAX3, ADCK1, ADAM28, TRIM33, TAF1L, CASP1, NR1H2, FMN2, RASA3, NPM1, LCP1, RPS6KL1, HSP90B1, MYH11, CSPP1, VEGFA, MAF, ETV1, PIK3C2G, TCF3, BRSK1, NEXMIF, CSK, GRK3
